Organism: Mus musculus
Source: miEAA, miRTarBase mature

microRNAs (3):
mmu-miR-30e-5p, mmu-miR-340-5p, mmu-miR-466l-3p

microRNA set: Nlgn1
